Phenotype: abnormal biopterin level
Species: Mus musculus
Database: Mouse Genome Informatics, Mammalian Phenotype annotations of single-gene genotypes
Description: anomaly in the concentration of this pterin found in yeast, the fruit fly and in normal human urine, the reduced form of which acts as a coenzyme for many enzymatic reactions
Identifier: MP:0005320
Parent terms: is a abnormal enzyme/coenzyme level
Child terms with annotated genes: abnormal neopterin level (3)

Genes whose perturbation gives this phenotype (2):
- Pts (6-pyruvoyl-tetrahydropterin synthase): Pts<tm1Ich>/Pts<tm1Ich> PMID:11517215; Pts<tm1Thny>/Pts<tm1Thny> PMID:12734191
- Spr (sepiapterin reductase): Spr<tm1Spo>/Spr<tm1Spo> PMID:16532389; Spr<tm1Lex>/Spr<tm1Lex> PMID:18201550

Further genes annotated to more specific terms (1):
- Qdpr (quinoid dihydropteridine reductase)
